CACNA1F (Homo sapiens): relations recorded in MSigDB transcription factor motif sets

CACNA1F has its expression controlled by GATA1; GATA3; LMO2; MTF1.